# Nasal mucosa telangiectasia

Organism: Homo sapiens
Source: Human Phenotype Ontology gene annotations

Telangiectasia of the nasal mucosa.

Genes with this phenotype in their diseases (4):
- ENG (endoglin): Hereditary hemorrhagic telangiectasia (ORPHA:774, very frequent); telangiectasia, hereditary hemorrhagic, type 1 (OMIM:187300)
- SMAD4 (SMAD family member 4): Hereditary hemorrhagic telangiectasia (ORPHA:774, very frequent)
- GDF2 (growth differentiation factor 2): Hereditary hemorrhagic telangiectasia (ORPHA:774, very frequent)
- ACVRL1 (activin A receptor like type 1): telangiectasia, hereditary hemorrhagic, type 2 (OMIM:600376); Hereditary hemorrhagic telangiectasia (ORPHA:774, very frequent)

Identifier: HP:0000434
Synonyms: Angioectasia of mucosa of nose; Angioectasia of mucous membrane of nose; Angioectasia of nasal mucous membrane; Nasal mucous membrane telangiectasia; Spider veins of mucosa of nose; Spider veins of mucous membrane of nose
Parent terms: is a Abnormal nasal mucosa morphology; is a Mucosal telangiectasiae
